GO term: cellular response to epidermal growth factor stimulus
Species: Danio rerio
Database: Gene Ontology annotations
Description: Any process that results in a change in state or activity of a cell (in terms of movement, secretion, enzyme production, gene expression, etc.) as a result of an epidermal growth factor stimulus.
Identifier: GO:0071364
Synonyms: cellular response to EGF stimulus
Parent terms: is a response to epidermal growth factor; is a cellular response to growth factor stimulus
Aspect: biological process
Evidence codes: IBA biological aspect of ancestor; IEA electronic annotation; ISS sequence or structural similarity

Genes annotated directly (4):
- dusp3a (dual specificity phosphatase 3a): involved in, IEA
- garem1 (GRB2 associated regulator of MAPK1 subtype 1): involved in, ISS; IBA
- pde8a (phosphodiesterase 8A): involved in, IEA
- pde8b (phosphodiesterase 8B): involved in, IEA
